SB 202190
Homo sapiens, DSigDB

Evidence: PubChem bioassay activity

Targets (18):
- CBX1 (chromobox 1): Potency 56.2341 uM
- CYP1A2 (cytochrome P450 family 1 subfamily A member 2)
- CYP2C19 (cytochrome P450 family 2 subfamily C member 19): Potency 0.7943 uM
- CYP2C9 (cytochrome P450 family 2 subfamily C member 9): Potency 7.9433 uM
- CYP2D6 (cytochrome P450 family 2 subfamily D member 6 (gene/pseudogene)): Potency 5.0119 uM; Potency 12.5893 uM
- CYP3A4 (cytochrome P450 family 3 subfamily A member 4): Potency 1.0 uM
- EHMT2 (euchromatic histone lysine methyltransferase 2): Potency 12.5893 uM
- GMNN (geminin DNA replication inhibitor): Potency 3.5481 uM
- MAPK1 (mitogen-activated protein kinase 1): Potency 7.9433 uM
- MAPK14 (mitogen-activated protein kinase 14): 9.8 uM
- MDM2 (MDM2 proto-oncogene)
- MDM4 (MDM4 regulator of p53)
- MPHOSPH8 (M-phase phosphoprotein 8): Potency 31.6228 uM
- TDP1 (tyrosyl-DNA phosphodiesterase 1): Potency 6.5131 uM; Potency 15.0672 uM
- TNNC1 (troponin C1, slow skeletal and cardiac type)
- TNNI3 (troponin I3, cardiac type)
- TNNT2 (troponin T2, cardiac type)
- YES1 (YES proto-oncogene 1, Src family tyrosine kinase): Potency 17.2906 uM
